Organism: Homo sapiens
Source: GenCC gene-disease validity submissions

Genes (1):
- C9orf72 (C9orf72-SMCR8 complex subunit): moderate (autosomal dominant, Ambry Genetics); definitive (autosomal dominant, ClinGen) PMID:21944778 PMID:21944779; strong (autosomal dominant, Labcorp Genetics (formerly Invitae)) PMID:25737153 PMID:28319737

Disease: frontotemporal dementia and/or amyotrophic lateral sclerosis 1
Identifier: MONDO:0007105
